# neural fold formation

Organism: Mus musculus
Source: Gene Ontology annotations
Aspect: biological process
Evidence codes: IMP mutant phenotype

The process in which the neural fold is formed. The edges of the neural plate thicken and move up to form a U-shaped structure called the neural groove.

Genes annotated directly (5):
- Cecr2 (CECR2, histone acetyl-lysine reader): acts upstream of or within, IMP PMID:21246654
- Cfl1 (cofilin 1, non-muscle): acts upstream of or within, IMP PMID:15649475
- Gatad2a (GATA zinc finger domain containing 2A): acts upstream of or within, IMP PMID:17565372
- Ovol2 (ovo like zinc finger 2): acts upstream of or within, IMP PMID:16423343
- Nodal (nodal growth differentiation factor): acts upstream of or within, IMP PMID:11311163

Further genes annotated to more specific terms (4):
Bmp5, Bmp7, Hif1a, Luzp1

Identifier: GO:0001842
Parent terms: is a morphogenesis of embryonic epithelium; is a anatomical structure formation involved in morphogenesis; is a morphogenesis of an epithelial fold; part of primary neural tube formation
Child terms with annotated genes: neural fold elevation formation (3); neural fold bending (1)
